Organism: Homo sapiens
Source: Probes & Drugs

Targets (8):
- ALDH1A1 (aldehyde dehydrogenase 1 family member A1): biochemical pActivity 4.4
- AMPC: biochemical pActivity 4.0
- CRHBP (corticotropin releasing hormone binding protein): biochemical pActivity 4.75
- CRHR2 (corticotropin releasing hormone receptor 2): biochemical pActivity 4.75
- MAPT (microtubule associated protein tau): biochemical pActivity 4.6
- NPC1 (NPC intracellular cholesterol transporter 1): biochemical pActivity 5.2
- PKM (pyruvate kinase M1/2): biochemical pActivity 4.45
- RAB9A (RAB9A, member RAS oncogene family): biochemical pActivity 5.25

Compound: ethyl 3-nitro-4-(propylamino)benzoate
